Excitatory amino acid transporter 4 (SLC1A6)
Therapeutic Target Database, literature-reported target

Gene: SLC1A6
Synonyms: Solute carrier family 1 member 6; Sodium-dependent glutamate/aspartate transporter; EAAT4
Function: Sodium-dependent, high-affinity amino acid transporter that mediates the uptake of L-glutamate and also L-aspartate and D-aspartate. Functions as a symporter that transports one amino acid molecule together with two or three Na(+) ions and one proton, in parallel with the counter-transport of one K(+) ion. Mediates Cl(-) flux that is not coupled to amino acid transport; this avoids the accumulation of negative charges due to aspartate and Na(+) symport (By similarity). Plays a redundant role in the rapid removal of released glutamate from the synaptic cleft, which is essential for terminating the postsynaptic action of glutamate (Probable).

Drugs by highest clinical status
Investigative: threo-3-methylglutamate (inhibitor); [3H]ETB-TBOA (modulator); DL-TBOA (inhibitor); D-aspartic acid (modulator)
